AORTIC DISEASE
Homo sapiens, Enrichr library Jensen DISEASES Curated 2025

Set type: genes associated with a disease
Resource: http://diseases.jensenlab.org/

Genes (18):
ACTA2 TGFB2 ELN LOX MFGE8 TGFBR1 MYLK THSD4 MFAP5 PRKG1 FBN1 IPO8 COL3A1 SMAD3 BGN TGFBR2 FOXE3 MYH11
